HP_CYANOSIS
Homo sapiens, MSigDB 2026.2.Hs, Human Phenotype Ontology

Cyanosis. Bluish discoloration of the skin and mucosa due to poor circulation or inadequate oxygenation of arterial or capillary blood. [PMID:25658213]

Exact source: HP:0000961

Members (112):
NKX2-5, PCDH19, LMNA, FUCA1, PSAT1, SCN4A, TREX1, ELP1, ADAMTS19, CILK1, SLC25A3, DSP, DPP9, SCN8A, CYB5R3, GLI2, FAM13A, TXNDC15, RTEL1, TCF4, FBXO22, CIROZ, LSM11, HBB, ADAR,
SFTPC, SLC18A3, COL1A1, FXN, MT-CYB, MVK, ENPP1, SEPTIN9, GABRG2, MUC5B, RPS6KA3, PLD1, SMAD4, RNASEH2C, EIF2AK4, SLC25A20, TMEM260, ZIC3, GRIK2, RNASEH2B, CAPNS1, PRRT2, ETHE1, AGXT, HBG2,
GTPBP3, ZMPSTE24, GABRA1, ACVRL1, RNASEH2A, SFTPB, CYB5A, SLC34A2, ATP11A, SCN1A, RNU5B-1, GATA4, MYH7, JKAMP, SCN9A, RFC4, PCK1, SLC2A1, ABCA3, SFTPA1, RBM10, PAX3, IFIH1, PARN, COL5A1,
HBA1, PUS3, NDUFS4, TERC, TLL1, ACTC1, SCN2A, NUP214, HLA-DRB1, UGGT1, ENG, GCSH, ABCC6, RNU7-1, DNM1L, PLXND1, SOX17, TERT, KLHL7, CITED2, SPOUT1, NSD1, COQ4, KCNQ3, SCN1B,
MMP21, TBX20, STN1, KCNQ2, PRKAG2, COL5A2, SAMHD1, SFTPA2, GATA6, MYH6, HSD17B10, SOX9
